Organism: Sus scrofa
Source: Gene Ontology annotations
Aspect: cellular component
Evidence codes: IBA biological aspect of ancestor; IEA electronic annotation

Genes annotated directly (6):
- SYNDIG1 (synapse differentiation inducing 1): is active in, IBA | located in, IEA
- ELFN2 (extracellular leucine rich repeat and fibronectin type III domain containing 2): is active in, IEA | located in, IEA
- NETO1 (neuropilin and tolloid like 1): is active in, IBA; IEA | located in, IEA
- GRID2 (glutamate ionotropic receptor delta type subunit 2): is active in, IBA; IEA | located in, IEA
- SEMA4C (semaphorin 4C): is active in, IEA | located in, IEA
- LRFN1 (leucine rich repeat and fibronectin type III domain containing 1): is active in, IBA | located in, IEA

Genes annotated directly: is active in, IBA (30):
LRRC4B, IQSEC1, LRRC4, GRM1, LRFN2, GRIA4, GRIN3B, CACNG8, ADAM22, ATP2B2, SLITRK3, GRIA3, IGSF21, IQSEC2, CACNG3, LINGO2, GRIN2B, DLG1, GRM5, GSG1L, GRIK2, CACNG7, GRIN2D, GRIA1, LRFN5,
NTM, CLSTN3, CACNG4, IQSEC3, CACNG5

Genes annotated directly: is active in, IEA (21):
- ADCY1 (adenylate cyclase 1)
- ADGRB3 (adhesion G protein-coupled receptor B3)
- ANP32E (acidic nuclear phosphoprotein 32 family member E)
- CRHR1 (corticotropin releasing hormone receptor 1)
- DCC (DCC netrin 1 receptor)
- ERBB4 (erb-b2 receptor tyrosine kinase 4)
- GPR158 (G protein-coupled receptor 158)
- LRRTM3 (leucine rich repeat transmembrane neuronal 3)
- MPP2 (MAGUK p55 scaffold protein 2)
- NOTCH1 (notch receptor 1)
- PTPRO (protein tyrosine phosphatase receptor type O)
- RGS7BP (regulator of G protein signaling 7 binding protein)
- RGS9 (regulator of G protein signaling 9)
- ROBO2 (roundabout guidance receptor 2)
- SEMA4B (semaphorin 4B)
- SHISA9 (shisa family member 9)
- SLITRK5 (SLIT and NTRK like family member 5)
- TMEM108 (transmembrane protein 108)
- TMEM240 (transmembrane protein 240)
- TRAPPC4 (trafficking protein particle complex subunit 4)
- VANGL2 (VANGL planar cell polarity protein 2)

Genes annotated directly: is active in, IBA; IEA (12):
CACNG2, CLSTN2, GRID1, GRIK3, GRIK5, GRIN2A, GRIN2C, GRIN3A, LRRC4C, NETO2, SLITRK1, SORCS3

Genes annotated directly: located in, IEA (12):
- ABHD17A (abhydrolase domain containing 17A, depalmitoylase)
- ABHD17B (abhydrolase domain containing 17B, depalmitoylase)
- ABHD17C (abhydrolase domain containing 17C, depalmitoylase)
- CACNA1C (calcium voltage-gated channel subunit alpha1 C)
- DAGLA (diacylglycerol lipase alpha)
- ELFN1 (extracellular leucine rich repeat and fibronectin type III domain containing 1)
- GRIN1 (glutamate ionotropic receptor NMDA type subunit 1)
- LIN7A (lin-7 homolog A, crumbs cell polarity complex component)
- LIN7B (lin-7 homolog B, crumbs cell polarity complex component)
- LIN7C (lin-7 homolog C, crumbs cell polarity complex component)
- PLPPR4 (phospholipid phosphatase related 4)
- SORCS2 (sortilin related VPS10 domain containing receptor 2)

Further genes annotated to more specific terms (1):
FGF22

GO term: postsynaptic density membrane
The membrane component of the postsynaptic density. This is the region of the postsynaptic membrane in which the population of neurotransmitter receptors involved in synaptic transmission are concentrated.
Identifier: GO:0098839
Parent terms: is a postsynaptic specialization membrane; part of postsynaptic density
Child terms with annotated genes: extrinsic component of postsynaptic density membrane (1)
